Organism: Homo sapiens
Source: Harmonizome dataset HMDB Metabolites of Enzymes
Set type: metabolite
Association: protein-metabolite associations by manual literature curation
Measurement: association by literature curation

Genes (34):
SLC27A1 CD36 PNPLA3 LIPA CPT1A MOGAT3 MOGAT2 CETP LIPC CEL PNLIP PNPLA4 APOA4 APOE CPT2 P4HB DGAT2 CPT1B PNLIPRP1 MOGAT1 APOA1 APOA5 LPL LIPE LIPF
PLB1 LIPG MGLL APOC3 MTTP CES1 APOB PNLIPRP2 DGAT1

Set: TG(18:1(11Z)/22:1(13Z)/20:1(11Z))
Link: http://www.hmdb.ca/metabolites/HMDB49347
